ZFP3 (ZFP3 zinc finger protein)
Homo sapiens, ChEA3, GTEx co-expression library

Content: the 300 genes whose expression follows the factor's most closely across GTEx samples

Co-expressed genes (300):
MRS2, ZNF41, AFG3L2, QRSL1, SLC29A2, ZNF181, STARD7, RPP14, ARIH2, GNPAT, NIPSNAP2, PFKM, KCNJ11, FAN1, OBSCN, CUL5, PCBD2, CCDC43, MTIF2, PROB1, NDUFAF6, LRRC47, ESRRA, ZNF772, COG2,
ASB8, GRSF1, TRIM54, COX10, PDE4DIP, CMYA5, ACO2, SMYD1, MYO18B, FASTKD5, TADA2B, RTN4IP1, RPP25L, COQ8A, POPDC3, LRRC2, OGDH, PHKB, UQCRFS1, MYPN, MRPL15, MRPS18B, UQCRC2, CIPC, MRPS9,
NDUFS1, PDHX, RPUSD4, ZNF106, TRDN, CS, MAPDA, USP13, C5orf22, BTBD1, UBR3, IP6K3, MRPL35, HIF1AN, CHRNB1, ENAM, EYA4, NT5C1A, GFM1, DCAF6, MYOM3, DTWD2, DCUN1D2, GIN1, SPTB,
MRPS17, LINGO4, UNC45B, BEST3, CUL4A, SLC25A46, HADHA, RRAGD, ZNF253, UBAC1, VWA8, HCCS, VDAC1, PGM1, UBE3A, PDK2, MYO18A, HADHB, USF3, ANO5, SRL, VDAC3, NDUFV3, COPS5, RYR1,
SCHIP1, COQ9, MDH2, LMOD3, AIMP2, ZNF774, TIMM21, ASB2, KEAP1, DPF3, ENO3, MRPS30, SLC22A5, KBTBD12, C22orf39, UBE2D4, NDUFB9, CAND2, MTRES1, IMMT, TXLNB, KAT14, SFXN4, MRLN, USP19,
SUCLA2, NNT, SAR1B, BCL2L13, RPL3L, ACTN2, NRAP, RAPSN, PTGES3L, SLC25A12, ASB11, DNAJC11, SIRT4, TTN, PDHA1, PHKA1, TMEM233, TMEM143, DNAJC16, DIS3L, USO1, ZYG11B, E2F6, STYXL2, DLAT,
COX5A, C19orf47, NDUFA9, SYPL2, KLHL41, PRKAA2, GYS1, MICU2, MACROD1, NMNAT1, PLPP7, UQCC1, NFE2L1, ECPAS, TMEM201, KIAA0232, DLD, MRPS7, JPH1, ANKRD39, CHCHD3, OPA3, HECTD1, NAA30, KPNA1,
ASB10, VPS4A, DNAJC28, KPNA3, RNF123, UTP11, RETREG1, MIR3936HG, EEF1A2, STAC3, NOP9, CAP2, MYOM1, TAF12-DT, FXR2, BLTP3A, USP28, UBFD1, CFAP61, PTGES2, PPP1R3A, MAPK12, C6orf136, STK25, DNAJA3,
PYGM, LBX1, ANKRD23, ATP2A2, GUF1, EGLN1, RGP1, LRPPRC, NDUFS2, DDX1, SAMM50, PCNT, ADSL, ATP5F1B, RBM18, UQCRC1, FSD2, MAP10, ASB16, XTBD1, ATP5F1A, CLIC5, REPIN1, SMTNL2, ENDOG,
RBM24, CAVIN4, MRPS33, PUDP, KRABD2, RNFT1-DT, TUBA8, TRIM72, CYC1, ZC3HC1, KPNA4, COQ3, GPD1L, P2RX6, MRPS16, SOX9-AS1, IDH2, JSRP1, ITIH6, GOT2, TMEM38A, TNNC1, SCN1B, SIX4, MAVS,
POPDC1, FEM1A, ART1, CKM, ILRUN, C10orf71, PHKG1, EMC6, CAV3, RANBP6, ZNF579, FKBP3, FNDC5, SLC2A4, BIN1, PACSIN3, ART3, GOLGA4, ZNF480, CLCN4, COQ7, KLHL38, MTERF3, RAD23A, TCEA3,
ZNF302, AP5M1, EPM2A, TARS3, ALPK3, AP3S2, UBE3B, CACNG6, ATP5PB, CHRNA10, TRPT1, MYOZ1, SMIM20, LINC01996, CACNG1, MB, MIR3936, LMOD2, HJV, CKMT2, LYRM7, SLC25A34, RPAP2, MIEF2, RTN2
